Dhcr24
Mus musculus, miEAA, miRTarBase mature

microRNAs (5):
- mmu-miR-17-5p
- mmu-miR-362-5p
- mmu-miR-758-3p
- mmu-miR-9-5p
- mmu-miR-149-5p
